Anilius scytale: curated Gene Ontology annotations
Source: UniProt-GOA
Evidence codes: ISS sequence or structural similarity

mitochondrial inner membrane (cellular component, GO:0005743)
- MT-CYB (Cytochrome b): located in, ISS
